Organism: Gallus gallus
Source: miRDB v6.0
Method: targets predicted by MirTarget, scored from 50 to 100; a score above 80 is most likely real

Predicted targets, score 80 to 90 (30):
- ADNP (activity dependent neuroprotector homeobox)
- ADNP2 (ADNP homeobox 2)
- AGA (aspartylglucosaminidase)
- AP1S2 (adaptor related protein complex 1 sigma 2 subunit)
- ARB2A (ARB2 cotranscriptional regulator A)
- BORCS7 (BLOC-1 related complex subunit 7)
- CLRN2 (clarin 2)
- CNRIP1 (cannabinoid receptor interacting protein 1)
- DACH1 (dachshund family transcription factor 1)
- DDO (D-aspartate oxidase)
- DNAH9 (dynein axonemal heavy chain 9)
- DNAL1 (dynein axonemal light chain 1)
- DRD3 (dopamine receptor D3)
- FAM3B (family with sequence similarity 3 member B)
- GOPC (golgi associated PDZ and coiled-coil motif containing)
- GTF2A1 (general transcription factor IIA subunit 1)
- HYOU1 (hypoxia up-regulated 1)
- KMT2C (lysine methyltransferase 2C)
- LATS2 (large tumor suppressor kinase 2)
- MED21 (mediator complex subunit 21)
- MTPAP (mitochondrial poly(A) polymerase)
- NT5C1A (5'-nucleotidase, cytosolic IA)
- OSBPL6 (oxysterol binding protein like 6)
- PTP4A1 (protein tyrosine phosphatase type IVA, member 1)
- QKI (QKI, KH domain containing RNA binding)
- SFRP4 (secreted frizzled related protein 4)
- SLC16A7 (solute carrier family 16 member 7)
- SSBP2 (single stranded DNA binding protein 2)
- USP3 (ubiquitin specific peptidase 3)
- VPS13A (vacuolar protein sorting 13 homolog A)

Predicted targets, score 90 to 100 (6):
EIF4E OGFRL1 TSHZ3 LHX8 OLFML1 EP300

Transcript models since retired from RefSeq, score 80 or more (22):
- XM_004947264
- XM_004947880
- XM_004949600
- XM_015275924
- XM_015275925
- XM_015277059
- XM_015278953
- XM_015279386
- XM_015279387
- XM_015280708
- XM_015281222
- XM_015281223
- XM_015281224
- XM_015281226
- XM_015281227
- XM_015281228
- XM_015281229
- XM_015281230
- XM_015281459
- XM_015286421
- XM_015291057
- XM_015296484

microRNA: gga-miR-7479-3p
